LRRC63 (Homo sapiens): relations recorded in curated interaction databases

LRRC63 interacts with HSP90B1 (IntAct/BioGRID) [PMID 30021884].